negative regulation of cell cycle phase transition
Gallus gallus, Gene Ontology annotations

Any process that stops, prevents or reduces the frequency, rate or extent of cell cycle phase transition.

Identifier: GO:1901988
Synonyms: down regulation of cell cycle phase transition; down regulation of cell cycle transition; down-regulation of cell cycle phase transition; down-regulation of cell cycle transition; downregulation of cell cycle phase transition; downregulation of cell cycle transition
Parent terms: is a negative regulation of cell cycle process; is a regulation of cell cycle phase transition
Regulates: negatively regulates cell cycle phase transition
Child terms with annotated genes: cell cycle checkpoint signaling (96); negative regulation of mitotic cell cycle phase transition (98); negative regulation of meiotic cell cycle phase transition (6); negative regulation of metaphase/anaphase transition of cell cycle (22); negative regulation of cell cycle G2/M phase transition (49); negative regulation of cell cycle G1/S phase transition (34)
Aspect: biological process
Evidence codes: IEA electronic annotation

Genes annotated directly (1):
- TTK (TTK protein kinase): involved in, IEA

Further genes annotated to more specific terms (134):
A0A8V0YHD2, A0A8V0YYM3, ABRAXAS1, APC, ATF2, ATM, ATR, ATRIP, ATVR1, AVEN, BLM, BRCA1, BRCC3, BRD7, BRE, BUB1, BUB1B, CCND1, CDC73, CDK1, CDK2AP2, CDK5RAP3, CDKN1B, CDKN1C, CDKN2B,
CDT1, CEP63, CHEK1, CHFR, CHMP4C, CLOCK, CLSPN, CRLF3, DACT1, DCUN1D3, DLG1, DNA2, DONSON, DOT1L, DTL, DTX3L, E2F1, E2F7, EIF2AK4, EME1, EME2, ERCC6, FAM107A, FANCD2, FBXO31,
FBXO5, FHL1, FZR1, GLTSCR2, GPNMB, GPR132, GSG2, H2AX, HINFP, HORMAD1, HORMAD2, HUS1, INHBA, INTS3, INTS7, KLHL22, KNTC1, LOC426385, MAD1L1, MAD2L1, MBTPS1, MIIP, MOS, MRE11, MRNIP,
MSH6, MYO16, NABP1, NABP2, NBN, NEK11, PABIR1, PARP9, PDIK1L, PINX1, PLK1, PLK3, PMS2, PRKDC, PRPF19, PTEN, RAD1, RAD17, RAD21, RAD9A, RAD9B, RB1, RBL1, RBL2, RFWD3,
RGCC, RINT1, RPA2, RPS27L, SDE2, SPDL1, STK35, STK38, SUSD2, TAOK1, TAOK3, TEX14, TICRR, TIMELESS, TIPIN, TIPRL, TOPBP1, TP53BP1, TPR, TRIP13, TSNAX, UFL1, UIMC1, USP28, USP44,
VPS4A, WAC, WEE1, ZFP36L2, ZFYVE19, ZNF207, ZNF830, ZW10, ZWILCH
